# posterolateral cortical amygdaloid nucleus

Organism: Mus musculus
Source: Alliance of Genome Resources curated wild-type expression
Aspect: anatomical structure

Genes expressed here (6):
- Lsamp (limbic system-associated membrane protein): (TS28, RNA in situ) PMID:24633737
- Gpr26 (G protein-coupled receptor 26): (TS28, RNA in situ) PMID:17363172
- Med1 (mediator complex subunit 1): (TS28, RNA in situ) PMID:12270043
- Epha5 (Eph receptor A5): (TS28, knock-in reporter) PMID:19326470
- Slc6a1 (solute carrier family 6 (neurotransmitter transporter, GABA), member 1): (TS28, immunohistochemistry) PMID:21382352
- Slc17a5 (solute carrier family 17 (anion/sugar transporter), member 5): (TS28, immunohistochemistry) PMID:16023578

Identifier: EMAPA:35699
Parent terms: is a amygdaloid nucleus; part of cortical amygdaloid nucleus
